microRNA set: regulation of protein dephosphorylation (GO:0035304)
Species: Mus musculus
Database: miEAA, GO Annotations indirect mature

microRNAs (20):
mmu-miR-1966-5p, mmu-miR-466d-3p, mmu-miR-1943-5p, mmu-miR-5133, mmu-miR-297b-3p, mmu-miR-3077-3p, mmu-miR-467g, mmu-miR-466l-3p, mmu-miR-122-5p, mmu-miR-3475-3p, mmu-miR-5114, mmu-miR-466i-5p, mmu-miR-466k, mmu-miR-3471, mmu-miR-466l-5p, mmu-miR-34b-5p, mmu-miR-1194, mmu-miR-466d-5p, mmu-miR-466a-3p, mmu-miR-466e-3p
